Organism: Homo sapiens
Source: miEAA, miRBase Seed family mature

microRNAs (1):
- hsa-miR-4529-3p

microRNA set: UUGGACU
